# optic atrophy 11

Organism: Drosophila melanogaster
Source: Alliance of Genome Resources disease annotations
Evidence codes: IEA electronic annotation

An optic atrophy characterized by delayed psychomotor development, intellectual disability, ataxia, optic atrophy, and leukoencephalopathy consistent with mitochondrial dysfunction that has material basis in homozygous or compound heterozygous mutation in the YME1L1 gene on chromosome 10p12.1.

Associated genes (1):
- YME1L (YME1 like ATPase): implicated via orthology, IEA based on YME1L1 (Hsa)

Identifier: DOID:0111436
Synonyms: OPA11
Parent terms: is a autosomal recessive disease; is a Hereditary Optic Atrophies
